photosensitivity disease
Saccharomyces cerevisiae S288C, Alliance of Genome Resources disease annotations

Abnormal responses to sunlight or artificial light due to extreme reactivity of light-absorbing molecules in tissues. It refers almost exclusively to skin photosensitivity, including sunburn, reactions due to repeated prolonged exposure in the absence of photosensitizing factors, and reactions requiring photosensitizing factors such as photosensitizing agents and certain diseases. With restricted reference to skin tissue, it does not include photosensitivity of the eye to light, as in photophobia or photosensitive epilepsy.

Identifier: DOID:3159
Synonyms: actinic dermatitis; Actinic Reticuloid Syndrome; Actinic Reticuloid Syndromes; Chronic Actinic Dermatitis; Photodermatitis; Photosensitivity Disorder
Parent terms: is a dermatitis; is a skin disease
Child terms with annotated genes: xeroderma pigmentosum (9); UV-sensitive syndrome (2); photosensitive trichothiodystrophy (3)
Evidence codes: IEA electronic annotation

Associated genes (2):
- BDF1 (chromatin-binding protein BDF1): implicated via orthology, IEA based on BRD2 (Hsa)
- BDF2 (Bdf2p): implicated via orthology, IEA based on BRD2 (Hsa)

Further genes annotated to more specific terms (11):
- RAD28 (Rad28p)
- RAD3 (TFIIH/NER complex ATP-dependent 5'-3' DNA helicase subunit RAD3)
- RAD26 (DNA-dependent ATPase RAD26)
- RAD14 (DNA repair protein RAD14)
- RAD30 (DNA-directed DNA polymerase eta)
- RAD4 (Rad4p)
- SSL2 (TFIIH/NER complex ATPase/helicase subunit SSL2)
- RAD10 (DNA repair protein RAD10)
- RAD1 (ssDNA endodeoxyribonuclease RAD1)
- TFB5 (TFIIH complex subunit TFB5)
- RAD2 (ssDNA endodeoxyribonuclease RAD2)
